# mucin granule (GO:0098594)

Organism: Homo sapiens
Source: miEAA, GO Annotations indirect mature

microRNAs (26):
hsa-miR-124-3p, hsa-miR-130b-5p, hsa-miR-16-5p, hsa-miR-193b-3p, hsa-miR-20b-3p, hsa-miR-3125, hsa-miR-3137, hsa-miR-3916, hsa-miR-4428, hsa-miR-449b-3p, hsa-miR-4524b-3p, hsa-miR-455-3p, hsa-miR-4691-3p, hsa-miR-4732-5p, hsa-miR-4753-3p, hsa-miR-4768-5p, hsa-miR-6809-3p, hsa-miR-6817-3p, hsa-miR-6832-5p, hsa-miR-6833-3p, hsa-miR-6859-5p, hsa-miR-6873-3p, hsa-miR-7-5p, hsa-miR-7110-3p, hsa-miR-7156-3p,
hsa-miR-877-5p
